Compound: vinblastine
Species: Homo sapiens
Database: DrugCentral

Targets (14):
- ABCB1 (ATP binding cassette subfamily B member 1): pKi 7; transporter
- ABCC1 (ATP binding cassette subfamily C member 1 (ABCC1 blood group)): transporter
- ABCC10 (ATP binding cassette subfamily C member 10): transporter
- ABCC2 (ATP binding cassette subfamily C member 2): transporter
- TBXAS1 (thromboxane A synthase 1): pIC50 5.728; enzyme
- TUBB (tubulin beta class I): inhibitor; mechanism of action; pIC50 9; tumour-associated antigen
- TUBB1 (tubulin beta 1 class VI): inhibitor; mechanism of action; pIC50 9; tumour-associated antigen
- TUBB2A (tubulin beta 2A class IIa): inhibitor; mechanism of action; pIC50 9; tumour-associated antigen
- TUBB2B (tubulin beta 2B class IIb): inhibitor; mechanism of action; pIC50 9; tumour-associated antigen
- TUBB3 (tubulin beta 3 class III): inhibitor; mechanism of action; pIC50 9; tumour-associated antigen
- TUBB4A (tubulin beta 4A class IVa): inhibitor; mechanism of action; pIC50 9; tumour-associated antigen
- TUBB4B (tubulin beta 4B class IVb): inhibitor; mechanism of action; pIC50 9; tumour-associated antigen
- TUBB6 (tubulin beta 6 class V): inhibitor; mechanism of action; pIC50 9; tumour-associated antigen
- TUBB8 (tubulin beta 8 class VIII): inhibitor; mechanism of action; pIC50 9; tumour-associated antigen
